Organism: Homo sapiens
Source: ChEA3 tissue library, endocrine glands
Content: genes co-expressed with the factor in samples of this tissue

Co-expressed genes (300):
TFAP2A, CTD-2135J3.4, SERTAD4, CYP2J2, TRNP1, RTL3, USP43, S100A16, GALNT14, FOXA1, RP11-356M20.1, SLC17A3, ZIC2, OSCAR, UBASH3B, NIBAN1, NKX2-5, UCK2, HAVCR1, GPR87, RP11-381E24.1, LAMB3, ARSL, MGAT5B, RP11-49I11.2,
LBR, ARL4C, PKM, RRAS2, GBX2, ALPK2, ELFN2, AC125634.1, EXT1, BCO1, WNT5B, MPZL1, RP13-644M16.5, POLR3G, RP11-564D11.3, NTN1, HRCT1, CHD1L, MYH16, IRAK1, PLEC, RP11-146E13.5, RP11-729L2.2, AC013444.1, F12,
HNF4G, WNT7B, PKN3, PAX2, PTDSS1, S1PR5, CPNE7, WNT10B, KRT81, PKDREJ, HDGF, ANKRD36BP1, TFAP2C, ADAMTS3, WWTR1, CAMP, RP4-614C10.1, H2BC20P, NUS1P2, LRRN4, RP5-903E17.2, PRKCE, FLG, SLC7A5, SIRPD,
LOXL2, RHBDL3, TOR4A, CPA6, ZNF488, CEMIP2, PKHD1, RP4-576H24.4, NCAPD2, LMNB2, SP140, NYX, ENO1, HNF1B, RAD54B, KAAG1, CTB-60B18.15, C12orf75, PSMD3, GNRHR2P1, RIPK2, BOP1, FOSL1, INTS8, SIRPB1,
FAM20C, TM4SF19-DYNLT2B, NEK6, RP11-195C7.3, ASIC1, SHC1, RP11-49I11.3, RP4-576H24.2, TUBB, ZWINT, SLC20A1, KCNMA1, TFDP1, TCF19, DPF3, BTBD16, TM4SF18, RP11-697E2.6, VARS1, LY6K, B4GALNT1, ERCC2, NOLC1, LL0XNC01-240C2.1, TAS2R2,
NUP188, JPT2, MKI67, TGM2, RRS1, TMEM250, CEP55, MCMBP, PSMD2, TMPO, RP11-805F19.4, BNC1, SKA3, KPNB1, PTPN14, VASP, CSK, NTF4, FJX1, OR1F1, MTFR2, SNX18P7, MARVELD1, HKDC1, HABP2,
PLK2, EIF1AX, ACTR2, CNN2P1, MCM4, H2AC10P, IGSF23, LRRC20, NLGN1, GPR45, TRIM80P, VN1R83P, HGH1, ANLN, NNMT, COTL1, UGT2B7, AC008268.2, KIF11, SLC7A1, PADI3, CACNA2D4, ARMC1, SMC4, CAPN2,
DCDC2, AZIN1, PHF19, RP11-318K12.1, ELK3, HNRNPF, TGS1, NCEH1, SAPCD2, CALB2, SACK1D, ANKRD34A, CH17-296N19.1, TUBA1C, LL0XNC01-116E7.1, RCC2, NCAPH, NECTIN1, ZNF668, KLHL38, RGS20, MSANTD3, ZNF324B, PARP1P1, ADSS2,
EPRS1, RASA3, MARCHF4, SCRIB, NUCLEOLIN, PXDN, FLNA, WRAP53, RP11-1166P10.1, DDX21, GNAT2, RP11-259G18.1, LFNG, AC011295.1, DNMBP, ECT2, CCT3, CIMIP2C, ARHGAP11A, POP1, BASP1P1, CSPG5, HNRNPAB, G3BP1, TNFRSF11A,
MYBL2, SEMA6B, CSE1L, SLCO4A1, HDC, CARM1, TMEM92, SH3KBP1, RAD21, ABCA12, SETP3, LONRF2P2, NBN, PAPPA2, RP13-644M16.1, PHC2, CPNE3, CNIH2, SRPK1, S100A3, TACC3, METAP1, SLC1A5, RP11-382B18.3, TRPV4,
PLEKHA6, GAS2L1, PAICS, BCAR1, RP13-685P2.7, ERLIN1, ALX4, CCNA2, SMC1A, MTHFD2, SLCO1B1, DSTNP1, CGB8, AIDA, CATSPERQ, PMS2P7, SMC3, SF3B4, PITX2, HNRNPCL4, BPIFA4P, TAF5L, SHCBP1, EPHA2, DHX9,
DHFR, TMPRSS11E, POPDC3, CHST3, RP11-554D15.2, CES1P2, TUBB6, HNRNPCL3, DARS2, HPCAL1, AC003002.4, CRCT1, MLLT11, ANKRD33B, OR10AE3P, SHMT2, ALCAM, FZD2, KREMEN2, ANAPC1, LNP1, ANKRD34C, ACTL8, TMPRSS5, RP11-475E11.9

Transcription factor: NKX3-2 (NK3 homeobox 2)
